Relations of Homo sapiens INHBB in MSigDB transcription factor motif sets, through Pathway Commons

INHBB has its expression controlled by GATA3; LEF1; TP53.